Organism: Homo sapiens
Source: CellMarker 2.0
Tissue: Epithelium
Condition: Human papillomaviruses (HPV)

Marker genes (2):
- CDH1 (cadherin 1): experiment (PMID 33303976)
- TJP1 (tight junction protein 1): experiment (PMID 33303976)

Cell type: Epithelial cell, Epithelium, Human papillomaviruses (HPV)
Cell Ontology: CL:0000066
Papers: E8-mediated activation of JNK drives EGFR signalling to promote proliferation and viral oncoprotein expression in cervical cancer. Cell death and differentiation 2020 (PMID 33303976)
